# Schwartz-Jampel syndrome 1

Organism: Caenorhabditis elegans
Source: Alliance of Genome Resources disease annotations
Evidence codes: IEA electronic annotation

A syndrome characterized by neuromyotonia and chondrodysplasia that has material basis in hypomorphic mutations in the HSPG2 gene on chromosome 1p36.

Associated genes (1):
- unc-52 (Basement membrane proteoglycan;Basement membrane-specific heparan sulfate proteoglycan core protein;Ig-like domain-containing protein): implicated via orthology, IEA based on HSPG2 (Hsa), Hspg2 (Mmu)

Identifier: DOID:0090005
Synonyms: Aberfeld syndrome; Burton skeletal dysplasia; Burton syndrome; Catel-Hempel syndrome; Catel-Hempel type dysostosis enchondralis metaepiphysaria; Kniest-like dysplasia with pursed lips and ectopia lentis
Parent terms: is a autosomal recessive disease; is a syndrome; is a osteochondrodysplasia; is a Ectopia Lentis; is a Microstomia
